# short outer hair cell stereocilia

Organism: Mus musculus
Source: Mouse Genome Informatics, Mammalian Phenotype annotations of single-gene genotypes

reduced length of the nonmotile, actin-filled specialized microvilli (stereocilia) which are normally arrayed on cochlear outer hair cells

Genes whose perturbation gives this phenotype (5):
- Rdx (radixin): Rdx<tm1Sts>/Rdx<tm1Sts> PMID:15314067
- Ptprq (protein tyrosine phosphatase receptor type Q): Ptprq<tm1Bow>/Ptprq<tm1Bow> PMID:14534255; Ptprq<tm2Bow>/Ptprq<tm2Bow> PMID:14534255
- Whrn (whirlin): Whrn<wi>/Whrn<wi> PMID:20332152
- Myo15a (myosin XVA): Myo15a<sh2>/Myo15a<sh2> PMID:18160714
- Actb (actin, beta): Actb<em1Erv>/Actb<em1Erv> PMID:30012594

Identifier: MP:0004531
Synonyms: decreased OHC stereocilia length; reduced OHC stereocilium length
Parent terms: is a short cochlear hair cell stereocilia; is a abnormal outer hair cell stereocilia length
